PH domain binding
Bos taurus, Gene Ontology annotations

Binding to a PH domain (pleckstrin homology) of a protein, a domain of about 100 residues that occurs in a wide range of proteins involved in intracellular signaling or as constituents of the cytoskeleton.

Identifier: GO:0042731
Parent terms: is a protein domain specific binding
Aspect: molecular function
Evidence codes: IEA electronic annotation

Genes annotated directly: enables, IEA (6):
LSM4, EPB41L2, EPHA4, NUCLEOLIN, LONP1, ZNF592
